# Purine nucleoside phosphorylase deficiency

Organism: Homo sapiens
Source: Enrichr library Jensen DISEASES
Set type: genes associated with a disease
Resource: http://diseases.jensenlab.org/

Genes (9):
ADA, ADSL, AHCY, APRT, DCK, PNP, PPAT, PRPS1, PRPS2
